Set: serotonin uptake
Species: Homo sapiens
Database: Harmonizome dataset GO Biological Process Annotations 2023
Description: The directed movement of serotonin into a cell, typically presynaptic neurons or glial cells. Serotonin (5-hydroxytryptamine) is a monoamine neurotransmitter occurring in the peripheral and central nervous systems. (Gene Ontology, GO_0051610)
Link: http://amigo.geneontology.org/amigo/term/GO_0051610
Set type: biological process
Association: gene-biological process associations from curated gene annotations
Measurement: association by literature curation

Genes (9):
SLC22A1 SLC18A1 SLC18A3 SLC22A2 SLC18A2 SLC6A4 SLC29A4 SLC18B1 SLC22A3
